# convergent extension involved in organogenesis

Organism: Rattus norvegicus
Source: Gene Ontology annotations
Aspect: biological process
Evidence codes: ISO sequence orthology

The morphogenetic process in which an epithelium narrows along one axis and lengthens in a perpendicular axis contribution to the shaping of an organ.

Genes annotated directly: acts upstream of or within, ISO (5):
- Dvl1 (dishevelled segment polarity protein 1)
- Dvl2 (dishevelled segment polarity protein 2)
- Frzb (frizzled-related protein)
- Vangl2 (VANGL planar cell polarity protein 2)
- Wnt5a (Wnt family member 5A)

Further genes annotated to more specific terms (3):
- Mesp1 (mesoderm posterior bHLH transcription factor 1)
- Zfp568 (zinc finger protein 568)
- Zfp84 (zinc finger protein 84)

Identifier: GO:0060029
Parent terms: is a convergent extension; part of animal organ development
Child terms with annotated genes: convergent extension involved in neural plate elongation (5); cardioblast migration to the midline involved in heart field formation (1)
